Organism: Homo sapiens
Source: Gene Ontology annotations
Aspect: biological process
Evidence codes: IGI genetic interaction

Genes annotated directly (1):
- PPP1R10 (protein phosphatase 1 regulatory subunit 10): involved in, IGI with TERF2 (occurs in cardiac muscle cell) PMID:23426265

GO term: negative regulation of mitotic DNA damage checkpoint
Any process that stops, prevents or reduces the frequency, rate or extent of mitotic DNA damage checkpoint.
Identifier: GO:1904290
Synonyms: down regulation of mitotic DNA damage checkpoint; down-regulation of mitotic DNA damage checkpoint; downregulation of mitotic DNA damage checkpoint
Parent terms: is a negative regulation of cell cycle process; is a positive regulation of mitotic cell cycle; is a regulation of mitotic DNA damage checkpoint; is a negative regulation of DNA damage checkpoint
Regulates: negatively regulates mitotic DNA damage checkpoint signaling
